# Regulation of Behavior (GO:0050795)

Organism: Homo sapiens
Source: Enrichr library GO Biological Process 2026
Set type: genes annotated to a Gene Ontology biological process
Resource: http://www.geneontology.org/

Genes (26):
AGRP, AHI1, AIM2, APOE, CCL3, CNTNAP4, EIF2AK4, GNB3, GPR171, HOXA1, HTR2B, LEPR, MBD5, MC3R, MC4R, MCHR1, MTOR, NR1D1, PCSK1N, PMCH, POMC, QRFP, RELN, STAT3, STRA6,
ZFHX3
